# GO0050919 negative chemotaxis

Organism: Homo sapiens
Source: miEAA, miRWalk GO mature

microRNAs (21):
hsa-let-7d-5p, hsa-miR-10b-5p, hsa-miR-124-3p, hsa-miR-125b-5p, hsa-miR-155-5p, hsa-miR-16-5p, hsa-miR-186-5p, hsa-miR-196a-5p, hsa-miR-21-5p, hsa-miR-30a-5p, hsa-miR-330-3p, hsa-miR-331-3p, hsa-miR-335-5p, hsa-miR-421, hsa-miR-455-3p, hsa-miR-615-3p, hsa-miR-7-5p, hsa-miR-758-3p, hsa-miR-92a-3p, hsa-miR-93-5p, hsa-miR-96-5p
